Organism: Candida albicans SC5314
Source: Gene Ontology annotations
Aspect: molecular function
Evidence codes: IBA biological aspect of ancestor; IDA direct assay; IEA electronic annotation; ISS sequence or structural similarity

Genes annotated directly (1):
- DAC1 (Dac1p): enables, IDA PMID:11298769; ISS PMID:11114181; IEA; IBA

GO term: N-acetylglucosamine-6-phosphate deacetylase activity
Catalysis of the reaction: H2O + N-acetyl-D-glucosamine 6-phosphate = acetate + D-glucosamine 6-phosphate.
Identifier: GO:0008448
Parent terms: is a hydrolase activity, acting on carbon-nitrogen (but not peptide) bonds, in linear amides; is a deacetylase activity
